Organism: Mus musculus
Source: Alliance of Genome Resources curated wild-type expression
Aspect: anatomical structure
Further genes annotated only to more specific terms: 9823

Genes expressed here (522):
- 1110002E22Rik: (TS17, RNA in situ)
- 4933409K07Rik: (TS17, RNA in situ)
- 5830407P18Rik: (TS17, RNA in situ)
- 9030624G23Rik: (TS17, RNA in situ) PMID:20059953
- 9230110F11Rik: (TS17, RNA in situ)
- Aard: (TS17, RNA in situ)
- Acaa1b (acetyl-Coenzyme A acyltransferase 1B): (TS17, RNA in situ)
- Acd (adrenocortical dysplasia): (TS16, RT-PCR) PMID:28437249
- Acox3: (TS17, RNA in situ)
- Acss1: (TS17, RNA in situ)
- Actc1 (actin, alpha, cardiac muscle 1): (TS17, RNA in situ)
- Adam19: (TS17, RNA in situ)
- Adam24: (TS17, RNA in situ)
- Adamts1: (TS15, RNA in situ) PMID:12466855
- Adamts5: (TS17, RNA in situ)
- Aff3: (TS17, RNA in situ)
- Ahr: (TS17, RNA in situ) PMID:20059953
- Ahrr: (TS17, RNA in situ) PMID:20059953
- Alb: (TS17, RNA in situ) PMID:15998744
- Alx3: (TS15, RNA in situ) PMID:20059953; (TS17, RNA in situ) PMID:20059953
- Alyref: (TS17, RNA in situ) PMID:20059953
- Amer1: (TS17, RNA in situ) PMID:20503382
- Anapc7: (TS17, RNA in situ) PMID:15998744
- Ank2 (ankyrin 2, brain): (TS17, RNA in situ) PMID:20059953; (TS15, RNA in situ) PMID:20059953
- Ankef1: (TS17, RNA in situ) PMID:20059953; (TS15, RNA in situ) PMID:20059953
- Ankrd10: (TS15, RNA in situ) PMID:20059953
- Ankrd6: (TS17, RNA in situ) PMID:20059953; (TS15, RNA in situ) PMID:20059953
- Ankrd68: (TS15, RNA in situ) PMID:20059953
- Ankzf1: (TS15, RNA in situ) PMID:20059953
- Ano1: (TS17, RNA in situ)
- Apcdd1: (TS17, RNA in situ) PMID:15465500
- Ar: (TS25, immunohistochemistry) PMID:11735006
- Arl1: (TS17, RNA in situ)
- Arl2bp: (TS17, RNA in situ)
- Asb15: (TS15, RNA in situ) PMID:20059953
- Asb2: (TS17, RNA in situ) PMID:20059953; (TS15, RNA in situ) PMID:20059953
- Aspn: (TS17, RNA in situ)
- Atf1: (TS15, RNA in situ) PMID:20059953
- Atf6b: (TS17, RNA in situ) PMID:20059953
- Bard1: (TS17, RNA in situ) PMID:20059953
- Barx2: (TS17, RNA in situ) PMID:20059953; (TS15, RNA in situ) PMID:20059953
- Bgn: (TS17, RNA in situ)
- Bmal2: (TS17, RNA in situ)
- Bmp4: (TS21, RNA in situ) PMID:12074550; (TS15, RNA in situ) PMID:30714224; 4 more
- Bmper: (TS17, RNA in situ) PMID:14516682
- Bnc2: (TS20, RT-PCR) PMID:31051115
- Btg1: (TS17, RNA in situ) PMID:20059953; (TS15, RNA in situ) PMID:20059953
- C1qbp: (TS17, RNA in situ)
- C1qtnf2: (TS17, RNA in situ)
- Canx: (TS17, RNA in situ)
- Caprin1: (TS17, RNA in situ)
- Cavin2 (caveolae associated 2): (TS15, RNA in situ) PMID:20059953; (TS17, RNA in situ) PMID:20059953
- Cbln4: (TS17, RNA in situ)
- Cbx2: (TS21, RNA in situ) PMID:9312051
- Ccdc3: (TS17, RNA in situ)
- Ccdc91: (TS17, RNA in situ)
- Ccne2: (TS17, RNA in situ)
- Cd2ap (CD2-associated protein): (TS17, RNA in situ)
- Cd34: (TS17, RNA in situ)
- Cd83 (CD83 antigen): (TS17, RNA in situ) PMID:15998744; (TS17, RNA in situ)
- Cdc5l: (TS17, RNA in situ) PMID:20059953
- Cdh11: (TS17, RNA in situ)
- Cdh4: (TS17, RNA in situ)
- Cdh6: (TS17, RNA in situ)
- Cdk2: (TS15, RNA in situ) PMID:20059953
- Cdk9 (cyclin dependent kinase 9): (TS17, RNA in situ) PMID:20059953; (TS15, RNA in situ) PMID:20059953
- Cldn2: (TS17, RNA in situ)
- Cldn6: (TS17, RNA in situ)
- Clp1: (TS17, RNA in situ)
- Cltrn: (TS17, RNA in situ)
- Clu: (TS17, RNA in situ)
- Col13a1: (TS17, RNA in situ)
- Col14a1: (TS17, RNA in situ)
- Col18a1: (TS17, RNA in situ) PMID:11290296; (TS17, immunohistochemistry) PMID:11290296
- Col23a1: (TS17, RNA in situ)
- Col3a1: (TS17, RNA in situ)
- Col4a2: (TS17, RNA in situ)
- Col4a3: (TS17, RNA in situ)
- Col4a5: (TS17, RNA in situ)
- Col5a1: (TS17, RNA in situ)
- Col5a2: (TS17, RNA in situ)
- Col6a3: (TS17, RNA in situ)
- Col8a2: (TS17, RNA in situ)
- Col9a1: (TS17, RNA in situ)
- Cox16: (TS17, RNA in situ)
- Cpb2: (TS17, RNA in situ)
- Crip2: (TS23, RT-PCR) PMID:22988430
- Crym: (TS17, RNA in situ) PMID:15998744; (TS17, RNA in situ)
- Csf2rb: (TS19, RT-PCR) PMID:16890157
- Csrp1: (TS17, RNA in situ)
- Cst3 (cystatin C): (TS15, RNA in situ) PMID:11044607
- Ctbp1: (TS17, RNA in situ)
- Ctbp2 (C-terminal binding protein 2): (TS17, RNA in situ) PMID:20059953
- Ctc1: (TS17, RNA in situ)
- Cthrc1: (TS17, RNA in situ)
- Cux2: (TS17, RNA in situ) PMID:12971989
- Cxcl12: (TS17, RNA in situ)
- Cxxc4: (TS17, RNA in situ)
- Cyp4x1: (TS17, RNA in situ)
- D130062J21Rik: (TS17, RNA in situ)
- Daam2: (TS17, RNA in situ) PMID:15533824
- Dact1: (TS17, RNA in situ)
- Dag1: (TS17, RNA in situ)
- Dcn: (TS26, RT-PCR) PMID:29368411; (TS24, RT-PCR) PMID:29368411; 1 more
- Ddr2: (TS17, RNA in situ)
- Ddx20: (TS17, RNA in situ) PMID:20059953
- Ddx21: (TS17, RNA in situ)
- Dkk1: (TS17, RNA in situ)
- Dlg1: (TS19, immunohistochemistry) PMID:17435047
- Dlx2: (TS16, RNA in situ) PMID:8098616
- Dlx5: (TS17, RNA in situ) PMID:20059953
- Dmtf1: (TS15, RNA in situ) PMID:20059953
- Dmtf1l: (TS15, RNA in situ) PMID:20059953
- Dnm3os: (TS17, RNA in situ)
- Dnmt1: (TS18, RT-PCR) PMID:9449671
- Dzip1: (TS17, RNA in situ)
- Ebf2: (TS17, RNA in situ) PMID:20059953; (TS15, RNA in situ) PMID:20059953
- Efr3a: (TS17, RNA in situ)
- Egr1: (TS17, RNA in situ)
- Ehbp1l1: (TS17, RNA in situ)
- Emilin1: (TS17, RNA in situ)
- Emx1: (TS15, immunohistochemistry) PMID:8843394
- Emx2: (TS16, RNA in situ) PMID:1352754; (TS17, RNA in situ)
- Eno1 (enolase 1, alpha non-neuron): (TS17, RNA in situ)
- Enpep: (TS17, RNA in situ)
- Enpp2: (TS15, RNA in situ) PMID:20059953; (TS17, RNA in situ) PMID:20059953
- Entpd5: (TS17, RNA in situ)
- Epas1: (TS23, RT-PCR) PMID:22988430
- Epha4 (Eph receptor A4): (TS17, RNA in situ)
- Esrp1 (epithelial splicing regulatory protein 1): (TS17, RNA in situ) PMID:23233200
- Ets2 (Ets proto-oncogene 2, transcription factor): (TS17, RNA in situ) PMID:20059953
- Etv4: (TS14, RNA in situ) PMID:11578874
- Etv5: (TS17, RNA in situ) PMID:20059953
- Evx2: (TS17, RNA in situ) PMID:20059953; (TS15, RNA in situ) PMID:20059953
- Ewsr1: (TS17, RNA in situ)
- Eya1: (TS25, RNA in situ) PMID:9817915; (TS20, RNA in situ) PMID:9817915; 2 more
- Eya3: (TS15, RNA in situ) PMID:20059953
- Eya4: (TS17, RNA in situ) PMID:20059953; (TS15, RNA in situ) PMID:20059953
- Ezh2 (enhancer of zeste 2 polycomb repressive complex 2 subunit): (TS17, RNA in situ) PMID:20059953
- Fam184a: (TS17, RNA in situ)
- Fam53a: (TS17, RNA in situ)
- Fbp1: (TS17, RNA in situ)
- Fbxo30: (TS17, RNA in situ)
- Fgf10 (fibroblast growth factor 10): (TS19, RNA in situ) PMID:12074550
- Fgf8: (TS21, RNA in situ) PMID:12074550; (TS17, RNA in situ) PMID:11684660; 1 more
- Fhl2: (TS17, RNA in situ) PMID:12522123
- Fktn: (TS17, RNA in situ)
- Foxa3: (TS15, RNA in situ) PMID:20059953
- Foxc2: (TS20, RNA in situ) PMID:8674414
- Foxj1: (TS15, RNA in situ) PMID:20059953; (TS17, RNA in situ) PMID:20059953
- Foxp2: (TS17, RNA in situ)
- Fscn1: (TS17, RNA in situ) PMID:15465486; (TS15, RNA in situ) PMID:15465486
- Fus: (TS17, RNA in situ) PMID:20059953
- Fyttd1: (TS17, RNA in situ)
- Gata2: (TS23, RT-PCR) PMID:22988430; (TS17, RNA in situ) PMID:20059953
- Gata3: (TS17, RNA in situ); (TS23, RT-PCR) PMID:22988430
- Gcnt1: (TS17, RNA in situ)
- Gdnf: (TS17, RNA in situ) PMID:9165114
- Gli1 (GLI-Kruppel family member GLI1): (TS17, RNA in situ); (TS17, RNA in situ) PMID:20059953
- Gli2: (TS17, RNA in situ)
- Gli3: (TS17, RNA in situ)
- Gmcl1: (TS17, RNA in situ) PMID:20059953
- Gnb4: (TS17, RNA in situ)
- Gng2: (TS17, RNA in situ)
- Golm2: (TS17, RNA in situ)
- Gopc: (TS17, RNA in situ)
- Gpc3: (TS17, RNA in situ)
- Gpd1: (TS17, RNA in situ)
- Gpm6b (glycoprotein m6b): (TS17, RNA in situ)
- Gpr183: (TS17, RNA in situ)
- Greb1: (TS17, RNA in situ)
- Grhl2: (TS17, RNA in situ) PMID:20059953; (TS17, RNA in situ) PMID:16831572; 1 more
- Grhl3: (TS17, RNA in situ) PMID:16831572
- Gria4: (TS17, RNA in situ)
- Gsdmc4: (TS17, RNA in situ)
- Gtf2f1: (TS17, RNA in situ)
- Gtf2f2: (TS17, RNA in situ)
- Gtf2ird1: (TS15, immunohistochemistry) PMID:12971990; (TS17, immunohistochemistry) PMID:12971990
- Gulp1: (TS17, RNA in situ)
- H19: (TS22, RNA in situ) PMID:1811930; (TS17, RNA in situ)
- Hand1: (TS23, RT-PCR) PMID:22988430
- Hand2: (TS23, RT-PCR) PMID:22988430
- Hapln1 (hyaluronan and proteoglycan link protein 1): (TS17, RNA in situ)
- Hdlbp: (TS17, RNA in situ)
- Hey2: (TS17, RNA in situ)
- Hmga2: (TS17, RNA in situ) PMID:20059953
- Hnf4a: (TS17, RNA in situ) PMID:7873404
- Hoxa10: (TS17, RNA in situ)
- Hoxa11: (TS22, RNA in situ) PMID:7789268; (TS17, immunohistochemistry) PMID:11493536; 1 more
- Hoxa11os: (TS22, RNA in situ) PMID:7789268
- Hoxb5: (TS17, immunohistochemistry) PMID:1353982; (TS16, immunohistochemistry) PMID:1353982
- Hoxc11: (TS17, RNA in situ) PMID:9510030
- Hoxd10: (TS17, RNA in situ) PMID:20059953
- Hoxd12: (TS17, RNA in situ) PMID:20059953
- Hoxd13: (TS17, RNA in situ) PMID:20059953; (TS17, RNA in situ) PMID:12074550; 1 more
- Hoxd4: (TS17, RNA in situ) PMID:20059953; (TS17, RNA in situ) PMID:24370450
- Hpgd: (TS17, RNA in situ)
- Hsf3: (TS15, RNA in situ) PMID:20059953
- Id1: (TS15, RNA in situ) PMID:11044607
- Id2: (TS17, RNA in situ) PMID:20059953
- Id3: (TS17, RNA in situ) PMID:20059953; (TS15, RNA in situ) PMID:20059953
- Ide: (TS17, RNA in situ)
- Igdcc3: (TS17, RNA in situ)
- Igf1: (TS17, RNA in situ)
- Igf2bp1: (TS17, RNA in situ) PMID:15998744
- Igsf5 (immunoglobulin superfamily, member 5): (TS15, RNA in situ) PMID:12466855
- Il3ra: (TS19, RT-PCR) PMID:16890157
- Ing3: (TS17, RNA in situ) PMID:20059953
- Iqgap2: (TS17, RNA in situ)
- Irf1: (TS17, RNA in situ) PMID:20059953
- Irf2: (TS17, RNA in situ) PMID:20059953
- Irf6: (TS17, RNA in situ) PMID:20059953; (TS15, RNA in situ) PMID:20059953
- Irx3 (Iroquois related homeobox 3): (TS25, RNA in situ) PMID:9817915; (TS17, RNA in situ) PMID:9817915; 1 more
- Isl1: (TS17, RNA in situ); (TS17, RNA in situ) PMID:20059953
- Itga9: (TS17, RNA in situ)
- Itih5: (TS17, RNA in situ)
- Itm2c: (TS17, RNA in situ) PMID:15998744
- Jag1: (TS17, RNA in situ)
- Jarid2: (TS17, RNA in situ) PMID:20059953
- Jmjd1c: (TS17, RNA in situ) PMID:20059953; (TS15, RNA in situ) PMID:20059953
- Jrk: (TS15, RNA in situ) PMID:20059953
- Kat5: (TS16, RNA in situ) PMID:17517537; (TS15, RNA in situ) PMID:17517537
- Kat8: (TS15, RNA in situ) PMID:17517537; (TS16, RNA in situ) PMID:17517537
- Kazn: (TS17, RNA in situ)
- Kcnj8: (TS17, RNA in situ)
- Kdm4c: (TS17, RNA in situ) PMID:20059953
- Kin (Kin17 DNA and RNA binding protein): (TS17, RNA in situ) PMID:20059953
- Kit: (TS17, RNA in situ)
- Kitl: (TS17, RNA in situ)
- Klf7: (TS23, RT-PCR) PMID:22988430
- Kpna2: (TS17, RNA in situ)
- Krt5: (TS17, RNA in situ)
- Lama1: (TS17, RNA in situ)
- Lama4: (TS17, RNA in situ)
- Lamb1: (TS17, RNA in situ)
- Lamc1: (TS17, RNA in situ)
- Ldb2: (TS17, RNA in situ) PMID:20059953
- Lef1: (TS17, RNA in situ) PMID:20059953
- Lgals1: (TS17, RNA in situ)
- Lhx1: (TS17, RNA in situ); (TS13, RNA in situ) PMID:7909459; 1 more
- Lhx1os: (TS17, RNA in situ)
- Lhx9: (TS15, RNA in situ) PMID:10706291
- Limk1 (LIM domain kinase 1): (TS17, immunohistochemistry) PMID:21167960
- Lims1: (TS17, RNA in situ)
- Lingo1: (TS17, RNA in situ) PMID:18297755
- Lix1l: (TS17, RNA in situ)
- Lmo1: (TS23, RT-PCR) PMID:22988430
- Lmo4: (TS17, RNA in situ) PMID:20059953
- Loxl1: (TS17, RNA in situ)
- Lrp4: (TS15, RNA in situ) PMID:16434236
- Lrrc40: (TS17, RNA in situ)
- Ltbp1: (TS17, RNA in situ)
- Ly86: (TS17, RNA in situ)
- Mab21l1: (TS17, RNA in situ) PMID:10349626
- Mael: (TS15, RNA in situ) PMID:20059953; (TS17, RNA in situ) PMID:20059953
- Maff: (TS17, RNA in situ) PMID:20059953
- Mak16: (TS17, RNA in situ)
- Malrd1: (TS15, RNA in situ) PMID:23747249
- Man1a2: (TS17, RNA in situ)
- Map3k5: (TS17, RNA in situ) PMID:17602894; (TS15, RNA in situ) PMID:17602894
- Matn1: (TS17, RNA in situ)
- Matn2: (TS17, RNA in situ)
- Max: (TS17, RNA in situ)
- Mbtps1: (TS17, RNA in situ)
- Mcm3: (TS17, RNA in situ) PMID:20059953
- Mcm6: (TS17, RNA in situ) PMID:20059953
- Mef2a: (TS17, RNA in situ) PMID:20059953
- Meg3: (TS17, RNA in situ)
- Meis1: (TS17, RNA in situ) PMID:20059953
- Mfap1b: (TS17, RNA in situ)
- Mfap2: (TS17, RNA in situ)
- Mfap3 (microfibrillar-associated protein 3): (TS17, RNA in situ)
- Mfap4: (TS17, RNA in situ)
- Mfap5: (TS17, RNA in situ)
- Mgp: (TS17, RNA in situ)
- Mllt3: (TS17, RNA in situ) PMID:20059953
- Mmp3: (TS17, RNA in situ) PMID:14720510
- Mmrn1: (TS17, RNA in situ)
- Mnt: (TS17, RNA in situ) PMID:20059953
- Mnx1: (TS17, RNA in situ) PMID:20059953
- Mrps17: (TS23, RT-PCR) PMID:22988430
- Ms4a6b: (TS17, RNA in situ)
- Msx2 (msh homeobox 2): (TS17, RNA in situ) PMID:9256341
- Mtap (methylthioadenosine phosphorylase): (TS17, RNA in situ)
- Mtch2: (TS17, RNA in situ)
- Myct1: (TS17, RNA in situ)
- Myl9: (TS17, RNA in situ)
- Myo15b: (TS17, RNA in situ)
- Myocd: (TS22, RNA in situ) PMID:12640126
- Nampt: (TS17, RNA in situ)
- Ncor2: (TS15, RNA in situ) PMID:20059953; (TS17, RNA in situ) PMID:20059953
- Ndrg2: (TS23, RT-PCR) PMID:22988430
- Ndrg4: (TS23, RT-PCR) PMID:22988430
- Nebl: (TS17, RNA in situ)
- Neurod6: (TS17, RNA in situ) PMID:20059953
- Nfat5: (TS17, RNA in situ)
- Nfatc1: (TS15, RNA in situ) PMID:20059953
- Nfatc2ip (nuclear factor of activated T cells, cytoplasmic, calcineurin dependent 2 interacting protein): (TS15, RNA in situ) PMID:20059953
- Nfia: (TS17, RNA in situ); (TS15, RNA in situ) PMID:17530927
- Nfib: (TS17, RNA in situ) PMID:20059953
- Nfs1 (nitrogen fixation gene 1 (S. cerevisiae)): (TS17, RNA in situ)
- Niban1: (TS17, RNA in situ)
- Nid2: (TS17, RNA in situ)
- Nipsnap3b: (TS17, RNA in situ)
- Nmi: (TS17, RNA in situ) PMID:20059953
- Nop2: (TS17, RNA in situ) PMID:20059953
- Nphp1: (TS17, RNA in situ)
- Npy (neuropeptide Y): (TS17, RNA in situ)
- Nr2f1os: (TS17, RNA in situ)
- Nr2f2: (TS17, RNA in situ); (TS15, RNA in situ) PMID:11044607
- Nr2f6: (TS17, RNA in situ) PMID:20059953
- Nr5a1: (TS19, immunohistochemistry) PMID:32020708; (TS14, RNA in situ) PMID:8058073
- Nrip1: (TS17, RNA in situ) PMID:20059953
- Nsmce3: (TS15, RNA in situ) PMID:20059953
- Nuak1: (TS15, knock-in reporter) PMID:16715502
- Nupr1: (TS17, RNA in situ) PMID:20059953
- Ogfr: (TS17, RNA in situ) PMID:15998744
- Olfml3: (TS17, RNA in situ)
- Osr1: (TS18, knock-in reporter) PMID:28724605
- Otx2: (TS17, RNA in situ) PMID:20059953
- Paics: (TS17, RNA in situ)
- Papss2: (TS17, RNA in situ)
- Parm1: (TS14, RNA in situ) PMID:22766399; (TS15, RNA in situ) PMID:22766399
- Pax2: (TS13, RNA in situ) PMID:11133159; (TS13, knock-in reporter) PMID:10934015; 3 more
- Pax3: (TS23, RT-PCR) PMID:22988430
- Pax8: (TS15, RNA in situ) PMID:17300925
- Pbx1: (TS17, RNA in situ) PMID:20059953
- Pcgf1: (TS17, RNA in situ) PMID:11287196
- Pcna: (TS16, RT-PCR) PMID:28437249
- Pcnt: (TS17, RNA in situ)
- Pcolce2: (TS17, RNA in situ)
- Pcsk9: (TS17, RNA in situ)
- Pcyox1: (TS17, RNA in situ)
- Pdcd7: (TS17, RNA in situ) PMID:20059953
- Pdgfa (platelet derived growth factor, alpha): (TS17, RNA in situ)
- Pdgfra: (TS17, RNA in situ)
- Pdlim4: (TS17, RNA in situ) PMID:20059953
- Pepd (peptidase D): (TS17, RNA in situ)
- Phox2b: (TS23, RT-PCR) PMID:22988430
- Pid1: (TS17, RNA in situ)
- Plet1: (TS17, RNA in situ)
- Plpp3: (TS18, knock-in reporter) PMID:19123136
- Pmpca: (TS17, RNA in situ)
- Podxl: (TS17, RNA in situ)
- Podxl2: (TS17, RNA in situ)
- Pot1a: (TS16, RT-PCR) PMID:28437249
- Pot1b (protection of telomeres 1B): (TS16, RT-PCR) PMID:28437249
- Pou2f2: (TS23, RT-PCR) PMID:22988430
- Pou5f1: (TS17, RNA in situ)
- Ppargc1a: (TS15, RNA in situ) PMID:20059953
- Ppp1r3c: (TS17, RNA in situ)
- Prc1: (TS17, RNA in situ)
- Prdm1: (TS17, RNA in situ) PMID:20059953
- Prdm5: (TS17, RNA in situ)
- Prickle2: (TS17, RNA in situ)
- Prl3b1: (TS17, RNA in situ)
- Prl3d1: (TS17, RNA in situ)
- Prpf19: (TS17, RNA in situ)
- Prrx1 (paired related homeobox 1): (TS17, RNA in situ) PMID:20059953
- Psd2: (TS17, RNA in situ)
- Psmc2: (TS17, RNA in situ)
- Ptger4: (TS17, RNA in situ)
- Ptn: (TS17, RNA in situ)
- Ptp4a2: (TS17, RNA in situ)
- Ptprz1: (TS17, RNA in situ)
- Rab18: (TS15, RNA in situ) PMID:20059953; (TS17, RNA in situ) PMID:20059953
- Rad23b: (TS17, RNA in situ)
- Rbm38: (TS17, RNA in situ) PMID:20059953
- Rbm39: (TS17, RNA in situ)
- Rbpj: (TS17, RNA in situ) PMID:20059953
- Rcor3: (TS17, RNA in situ) PMID:20059953; (TS15, RNA in situ) PMID:20059953
- Reck: (TS17, RNA in situ)
- Rel: (TS17, RNA in situ) PMID:20059953
- Reln: (TS17, RNA in situ)
- Ret: (TS15, RNA in situ) PMID:8575306; (TS19, RNA in situ) PMID:12759189; 1 more
- Rev3l (REV3 like, DNA directed polymerase zeta catalytic subunit): (TS17, RNA in situ)
- Rgs5: (TS17, RNA in situ)
- Rhoa: (TS17, RNA in situ)
- Rhox5: (TS15, RNA in situ) PMID:20059953
- Rnf14: (TS17, RNA in situ) PMID:20059953
- Ros1: (TS17, RNA in situ) PMID:1638975
- Rpn1: (TS17, RNA in situ) PMID:14720510
- Rps10: (TS15, RNA in situ) PMID:20059953; (TS17, RNA in situ) PMID:20059953
- Rps6ka6: (TS17, RNA in situ)
- Rtn2: (TS23, RT-PCR) PMID:22988430
- Rtn4: (TS23, RT-PCR) PMID:22988430
- Runx1: (TS15, knock-in reporter) PMID:17377529
- Runx1t1: (TS17, RNA in situ) PMID:20059953
- Ruvbl1: (TS17, RNA in situ) PMID:20059953; (TS15, RNA in situ) PMID:20059953
- Ruvbl2: (TS15, RNA in situ) PMID:20059953
- S1pr3 (sphingosine-1-phosphate receptor 3): (TS17, RNA in situ)
- Sae1: (TS17, RNA in situ)
- Sall1: (TS17, RNA in situ)
- Sall4: (TS17, RNA in situ); (TS17, RNA in situ) PMID:20059953
- Sap30: (TS15, RNA in situ) PMID:20059953
- Satb1: (TS23, RT-PCR) PMID:22988430
- Scd2: (TS17, RNA in situ)
- Scnn1b (sodium channel, nonvoltage-gated 1 beta): (TS17, RNA in situ)
- Sel1l: (TS17, RNA in situ)
- Sema5a: (TS17, RNA in situ)
- Serping1: (TS17, RNA in situ)
- Serpini1: (TS17, RNA in situ)
- Sgcb (sarcoglycan, beta (dystrophin-associated glycoprotein)): (TS17, RNA in situ)
- Shh: (TS17, RNA in situ) PMID:11684660
- Six1: (TS17, RNA in situ) PMID:20059953
- Six2 (sine oculis-related homeobox 2): (TS17, RNA in situ) PMID:7720577; (TS19, RNA in situ) PMID:18570229
- Slc27a2: (TS17, RNA in situ)
- Slc2a4: (TS24, RNA in situ) PMID:26572137; (TS19, RNA in situ) PMID:26572137; 3 more
- Slc3a1: (TS17, RNA in situ)
- Slco4c1: (TS17, RNA in situ)
- Smad3 (SMAD family member 3): (TS17, RNA in situ) PMID:20059953
- Smarca1: (TS17, RNA in situ) PMID:20059953
- Smarca4 (SWI/SNF related, matrix associated, actin dependent regulator of chromatin, subfamily a, member 4): (TS17, RNA in situ) PMID:20059953; (TS15, RNA in situ) PMID:20059953
- Smarcb1: (TS17, RNA in situ) PMID:20059953; (TS15, RNA in situ) PMID:20059953
- Smarcd1: (TS17, RNA in situ)
- Smarce1: (TS15, RNA in situ) PMID:20059953
- Smoc2: (TS17, RNA in situ) PMID:15998744
- Snai1: (TS15, RNA in situ) PMID:20059953; (TS17, RNA in situ) PMID:20059953
- Snai2: (TS17, RNA in situ) PMID:20059953
- Sncaip: (TS15, RNA in situ) PMID:20059953; (TS17, RNA in situ) PMID:20059953
- Snrpb: (TS15, RNA in situ) PMID:20059953
- Sohlh2: (TS15, RNA in situ) PMID:20059953; (TS17, RNA in situ) PMID:20059953
- Sostdc1: (TS28, knock-in reporter) PMID:23994639; (TS27, knock-in reporter) PMID:23994639
- Sox11: (TS13, RNA in situ) PMID:9337129; (TS15, RNA in situ) PMID:9337129
- Sox15: (TS17, RT-PCR) PMID:12915303
- Sox2: (TS23, RT-PCR) PMID:22988430
- Sox6: (TS17, RNA in situ) PMID:20059953
- Sox9: (TS22, western) PMID:19594829; (TS17, RNA in situ) PMID:8787755; 1 more
- Sp8: (TS17, RNA in situ) PMID:20059953; (TS17, RNA in situ) PMID:14526104; 1 more
- Sparc: (TS17, RNA in situ); (TS15, RNA in situ) PMID:11044607
- Spic: (TS17, RNA in situ) PMID:20059953
- Spint2: (TS17, RNA in situ)
- Spz1: (TS17, RNA in situ) PMID:20059953
- Sqstm1 (sequestosome 1): (TS23, RT-PCR) PMID:22988430
- Srd5a2: (TS26, RT-PCR) PMID:21905163
- Srrd: (TS17, RNA in situ)
- Srrm1: (TS17, RNA in situ)
- Sry (sex determining region of Chr Y): (TS17, RT-PCR) PMID:2247150; (TS19, RT-PCR) PMID:11353512
- Ssrp1: (TS17, RNA in situ) PMID:20059953
- Sst: (TS17, RNA in situ) PMID:15998744
- Stc1: (TS21, RNA in situ) PMID:11146507
- Svopl: (TS17, RNA in situ)
- Syisl: (TS17, RNA in situ)
- Synpo: (TS17, RNA in situ)
- Taf1: (TS17, RNA in situ) PMID:20059953
- Tardbp: (TS17, RNA in situ) PMID:20059953
- Tbc1d1: (TS22, RNA in situ) PMID:26572137; (TS20, RNA in situ) PMID:26572137; 3 more
- Tbx18: (TS17, RNA in situ) PMID:20059953; (TS14, RNA in situ) PMID:11118889
- Tbx3: (TS17, RNA in situ) PMID:20059953; (TS15, RNA in situ) PMID:8853987; 1 more
- Tbx4: (TS15, RNA in situ) PMID:8853987; (TS17, RNA in situ) PMID:22223620
- Tbx5: (TS17, RNA in situ) PMID:22223620
- Tcf21: (TS21, RNA in situ) PMID:17908931; (TS17, RNA in situ) PMID:11287187
- Tcn2: (TS17, RNA in situ)
- Terf1: (TS16, RT-PCR) PMID:28437249
- Terf2: (TS16, immunohistochemistry) PMID:28437249; (TS16, RT-PCR) PMID:28437249
- Terf2ip: (TS16, RT-PCR) PMID:28437249
- Tes: (TS15, knock-in reporter) PMID:17937400
- Tesc: (TS17, RNA in situ)
- Tfcp2l1: (TS17, RNA in situ) PMID:20059953
- Tfdp1: (TS17, RNA in situ)
- Tgfb1i1 (transforming growth factor beta 1 induced transcript 1): (TS17, RNA in situ)
- Tgfb2 (transforming growth factor, beta 2): (TS17, RNA in situ)
- Tgfbi (transforming growth factor, beta induced): (TS17, RNA in situ)
- Tgfbr1: (TS17, RNA in situ)
- Tgm5: (TS17, RNA in situ)
- Thrb: (TS17, RNA in situ) PMID:20059953
- Tie1 (tyrosine kinase with immunoglobulin-like and EGF-like domains 1): (TS17, knock-in reporter) PMID:14517396
- Timm9: (TS17, RNA in situ)
- Timp2: (TS17, RNA in situ)
- Tinf2: (TS16, RT-PCR) PMID:28437249
- Tle5: (TS17, RNA in situ) PMID:20059953
- Tle6: (TS17, RNA in situ)
- Tmem100: (TS17, RNA in situ)
- Tmem101: (TS17, RNA in situ)
- Tmem45a: (TS17, RNA in situ)
- Tmem59l: (TS17, RNA in situ)
- Tob1 (transducer of ErbB-2.1): (TS15, RNA in situ) PMID:20059953; (TS17, RNA in situ) PMID:20059953
- Top2b (topoisomerase (DNA) II beta): (TS17, RNA in situ)
- Trim35: (TS17, RNA in situ)
- Trp63: (TS15, RNA in situ) PMID:30714224; (TS15, RNA in situ) PMID:21042780
- Trps1: (TS15, RNA in situ) PMID:20059953; (TS17, RNA in situ) PMID:20059953
- Tsc1: (TS15, northern) PMID:11438694
- Tshz3: (TS17, RNA in situ)
- Ttr: (TS17, RNA in situ)
- Unc5cl (unc-5 family C-terminal like): (TS17, RNA in situ)
- Upk3a: (TS17, RNA in situ)
- Usp39: (TS17, RNA in situ)
- Usp9x: (TS17, RNA in situ)
- Vcan: (TS17, RNA in situ)
- Vldlr: (TS17, RNA in situ)
- Vps72: (TS17, RNA in situ) PMID:20059953
- Vsnl1: (TS17, immunohistochemistry) PMID:22138150
- Wee1: (TS17, RNA in situ)
- Wfdc2: (TS17, RNA in situ)
- Wnt3: (TS15, RNA in situ) PMID:24852367
- Wnt5a (WNT family member 5A): (TS17, RNA in situ) PMID:12074550; (TS19, RNA in situ) PMID:12074550
- Wnt6: (TS15, RNA in situ) PMID:27122540
- Wnt9b: (TS15, RNA in situ) PMID:24852367
- Wt1: (TS16, RNA in situ) PMID:8382938; (TS17, RNA in situ); 4 more
- Xist: (TS17, RT-PCR) PMID:9074937; (TS17, RNA in situ)
- Ybx1: (TS17, RNA in situ) PMID:20059953
- Ywhab: (TS17, RNA in situ)
- Ywhaq: (TS17, RNA in situ)
- Zeb2: (TS17, RNA in situ)
- Zfp219: (TS17, RNA in situ) PMID:20059953
- Zfp24: (TS17, RNA in situ) PMID:18096443; (TS15, RNA in situ) PMID:18096443
- Zfp281 (zinc finger protein 281): (TS17, RNA in situ) PMID:20059953; (TS15, RNA in situ) PMID:20059953
- Zfp354c: (TS17, RNA in situ)
- Zfp398: (TS15, RNA in situ) PMID:20059953
- Zfp41: (TS15, RNA in situ) PMID:20059953; (TS17, RNA in situ) PMID:20059953
- Zfp423: (TS15, RNA in situ) PMID:20059953
- Zfp455: (TS15, RNA in situ) PMID:20059953
- Zfp459: (TS15, RNA in situ) PMID:20059953
- Zfp52: (TS17, RNA in situ) PMID:20059953
- Zfp521: (TS15, RNA in situ) PMID:20059953; (TS17, RNA in situ) PMID:20059953
- Zfp592: (TS17, RNA in situ) PMID:20059953; (TS15, RNA in situ) PMID:20059953
- Zfp60: (TS17, RNA in situ) PMID:20059953; (TS15, RNA in situ) PMID:20059953
- Zfp623: (TS17, RNA in situ)
- Zfp764 (zinc finger protein 764): (TS15, RNA in situ) PMID:20059953
- Zfp775 (zinc finger protein 775): (TS17, RNA in situ) PMID:20059953
- Zfp790: (TS17, RNA in situ) PMID:20059953; (TS15, RNA in situ) PMID:20059953
- Zfp9: (TS17, RNA in situ) PMID:20059953

Structure: genitourinary system
Identifier: EMAPA:16367
Parent terms: is a organ system; part of visceral organ system
Child terms with annotated genes: nephrogenic cord (30); presumptive nephric duct (1); genitourinary system mesenchyme (279); nephric duct (501); primordial germ cell of gonad (61); pronephros (8); mesonephros (908); urinary system (8682); reproductive system (8843); developing vasculature of genitourinary system (7); urogenital ridge (196); genitourinary system epithelium (109); lower urogenital tract (864)
